resistance to chemicals: decreased (lithium chloride)
Candida albicans SC5314, Candida Genome Database phenotype annotations

Parent terms: is a resistance to chemicals: decreased

Genes whose perturbation gives this phenotype (11):
- CCH1 (Cch1p): null, homozygous diploid, classical genetics PMID:19755168
- CNB1 (calcineurin regulatory subunit B): null, homozygous diploid, classical genetics PMID:15557662
- END3 (End3p): null, homozygous diploid, classical genetics PMID:35234488
- ENT2: null, homozygous diploid, classical genetics PMID:34585966
- MID1 (Mid1p): null, homozygous diploid, classical genetics PMID:19755168
- RCK2 (serine/threonine protein kinase): null, homozygous diploid, classical genetics PMID:18625027
- RCN1 (Rcn1p): null, homozygous diploid, classical genetics PMID:19755168
- RIM21 (Rim21p): null, homozygous diploid, classical genetics, solid YPD medium PMID:19230847
- RIM9 (Rim9p): null, homozygous diploid, classical genetics, solid YPD medium PMID:19230847
- RVS161 (amphiphysin-like protein): null, homozygous diploid, classical genetics PMID:19596778
- RVS167 (amphiphysin): null, homozygous diploid, classical genetics PMID:19596778
